HUPT3 (part 2 of 2)
Homo sapiens, Harmonizome dataset CCLE Cell Line Gene CNV Profiles

Set type: cell line
Association: gene-cell line associations by copy number variation of gene across cell lines
Measurement: copy number variation by microarray

Low copy number, continued:
TRIM47, TRIM65, MRPL38, DPF1, EVPL, ZACN, CDK3, GALR2, ZNF793, ZNF570, PTPRB, ALYREF, ARHGDIA, ANAPC11, MAFG, SIRT7, PYCR1, MAFG-AS1, PCYT2, NPB, MYADML2, CAPN12, PPP1R14A, SPINT2, SOAT2,
KCNK6, YIF1B, C19orf33, CATSPERG, ZFC3H1, THAP2, FAABTP, LMBR1L, TUBA1B, DHH, TBC1D15, MRS2P2, SLC11A2, FXYD5, RPAP3, RAB21, SMARCD1, ASIC1, LOC283332, AQP2, MIR1293, LIMA1, AQP6, AQP5, FMNL3,
CERS5, COX14, GPD1, RACGAP1, FAM186A, BCDIN3D-AS1, BCDIN3D, KRT18, PRPF40B, LOC400685, TMBIM6, ZNF599, ZNF181, ZNF850, KRT79, KRT78, ZNF302, SLC4A8, WNT1, KRT77, DAZAP2, BIN2, POU6F1, TFCP2, SNORA2C,
KANSL2, SNORA2A, MIR1291, KCTD15, GMFG, LRFN1, CELA1, SYCN, NCCRP1, MIR491, IFNL3, FLJ12825, LOC644189, ZNF790, OR10P1, ZNF546, PSMC4, MIR4530, ZFP36, MED29, PAF1, ZNF780A, SUPT5H, DLL3, TIMM50,
PLEKHG2, RPS16, LGALS14, ZNF780B, MARCHF8, SAMD4B, CLC, DYRK1B, LEUTX, NOTUM, LGALS16, LGALS17A, EID2B, LOC100129935, EID2, SELENOV, LGALS13, LINC01465, MIRLET7I, MON2, BLTP3B, METAP2, HAL, ELK3, DKFZP434J0226,
IGFL2, GOLGA2P5, MIR1827, PRCD, CYGB, GNG7, DNPH1, TTBK1, ZNF318, SLC22A7, CRIP3, TBK1, XPOT, TJAP1, LRRC73, DLK2, POLR1C, YIPF3, XPO5, POLH, MIR5196, SMIM5, RECQL5, ERLN, ITPRID2,
MSRB3, HMGA2, KCNAB1, LGALS7B, MIR548Z, MIR548C, GNS, MIR331, MIR3685, APOE, TOMM40, NECTIN2, SYNE4, PDCD2L, UBA2, GPI, GARRE1, FBXO46, KIF19, MXRA7, UBE2O, MGC16275, RPL38, CPM, NUP107,
MDM2, MIR642B, MIR642A, SCARNA16, SNHG20, RNF157, DRC2, IFNG, GIPR, IL26, SAXO6, IL22, SNRPD2, QPCTL, WIF1, RXYLT1, ACOX1, TEN1, H3-3B, UNC13D, AVPR1A, GUCA1B, MRPS10, EIF3K, TEN1-CDK3,
CHPT1, LINC00904, AMDHD1, ZNF30, LALBA, OR8S1, ZNF529, ZNF382, ANP32D, LYLDT1, ZNF567, ZNF641, ENDOU, ZNF260, H1-7, ASB8, TSPAN8, EIF4B, PFKM, CCDC184, OR10AD1, NCKAP5L, SENP1, KRT4, ZNF284,
COL2A1, TMEM106C, SMAGP, SCGB2B3P, PAK4, GALNT6, BCL3, MIR4531, CEACAM19, CEACAM16, MIR641, ZNF790-AS1, LOC728752, ZNF566, ZNF585B, ZNF585A, DTHD1, LTA4H, FBL, ASPSCR1, STRA13, GRB2, CDK17, USP44, CCDC38,
ACVRL1, IGFL3, IGFL1, IGFL4, IGSF23, MIR1251, MIR135A2, TBCC, ATP6V0CP3, C12orf56, PTK7, SRF, BICRAL, PEX39, RPL7L1, SLC9A7P1, MIR4303, KLHDC3, GNMT, CNPY3, PTCRA, MEA1, RRP36, PPP2R5D, PEX6,
CUL7, MRPL2, KLC4, CD22, SAP30BP, PPP1R1C, LEMD3, LGALS7, RSPH6A, FFAR1, DMWD, DMPK, CBLC, TRAPPC6A, APOC4-APOC2, RELB, CLASRP, APOC4, APOC1, GEMIN7, APOC1P1, ZNF296, PPP1R37, BCAM, APOC2,
BLOC1S3, EXOC3L2, TNRC6C, TMC6, TMC8, FLJ45079, LOC388553, SIX5, COP1, EXOC7, TMEM160, MIR320E, FKRP, STRN4, SLC1A5, MIR330, EML2-AS1, EML2, GPR4, MIR5700, CEP83-DT, CLPTM1, CD300E, LOC100379224, ZNF225,
ZNF224, ZNF234, KICS2, LINC01512, ZC3H4, MIR4738, UNK, WBP2, SAE1, GUCA1A, SLC7A10, MAP4K1, ACTN4, SRP68, CEBPA, CEBPA-DT, CEBPG, LRP3, SYMPK, NANOS2, FOXA3, IRF2BP1, MYPOP, APAF1, CCNP,
TTC9B, TRHDE-AS1, PTPRR, FAIM2, ZNF45, SLC48A1, ZNF155, ZNF221, ZNF222, ZNF223, ZNF230, NOVA2, ZNF112, ZNF235, MEIS3, ZNF257, ZNF180, FRS3, TOMM6, PRICKLE4, PGC, ZNF229, SLC38A2, SERTAD1, SERTAD3,
HIPK4, PRX, PLD3, MIR4641, ZNF345, ZNF420, MAP3K10, DCXR, GPS1, DUS1L, RAC3, LRRC45, CUL9, APOBEC2, OARD1, TSPO2, TREML1, TREM2, TREML3P, TREML5P, TREML4, TREM1, NCR2, QRICH2, TREML2,
PNMA8B, PNMA8A, TDRG1, CCDC61, MIR769, PGLYRP1, RBM19, PARD3, PVR, UBR2, TMPO-AS1, LOC643770, PRPH2, SNORA53, ZNF285, RASSF3, NKPD1, LSM14A, MFSD11, SNAR-E, TTYH2, ERCC1, POLR1G, NPAS1, ARHGAP35,
PTGIR, DACT3, GNG8, DACT3-AS1, PRKD2, PPM1N, AP2S1, FOSB, RTN2, PPP1R13L, IKBIP, ZNF226, ZNF227, ZNF233, RAB3IP, DPY19L2, GALK1, MIR3190, MIR3191, BBC3, INAFM1, GPATCH1, RHPN2, FAAP24, LOC100507351,
LARP4, NR2C1, RYR1, MIR4316, USP15, NAPA-AS1, LOC400620, KPTN, NAPA, CTNND2, AKT2, UTS2R, TEX19, CD7, LOC100505715, HDAC7, ZNF461, RAPGEF3, SLC8A2, CLLU1-AS1, CLLU1, PLEKHG7, CEACAM22P, TFEB, TAF8,
BYSL, MED20, KRT84, SELENOW, TPRX1, C19orf47, NOP53, SNORD23, FOXP4, ZNF829, RFNG, FASN, SNRPF, NTN4, RASIP1, NFYA, UNC5CL, MAMSTR, BLVRB, FUT1, IZUMO1, FGF21, PPP5D1P, CCDC8, LINC00951,
KCNJ14, CYTH2, DEF6, ZNF76, CLPSL2, FANCE, RPL10A, ATXN7L3B, TMPO, SLC25A3, EMP3, TMEM143, ODAD1, ZNF114, MYO15B, CARD8-AS1, PPM1H, POM121L8P, TDRD12, NUDT19, SLC7A9, RGS9BP, ZNF541, VASP, CDC42EP4,
KRT19P2, MIR492, NDUFA12, KERA, LUM, EPYC, CCER1, ITGB4, CCDC9, HLA-DRB1, CEP83, DIP2B, KCNK16, B9D2, EXOSC5, TMEM91, BCKDHA, TGFB1, KRT8, CHST8, MIA-RAB4B, RAB4B-EGLN2, EGLN2, SNRPA, RAB4B,
MIA, PDCD5, TRHDE, CSNK1D, SLC16A3, SECTM1, C5AR2, C5AR1, ATF1, ZNF428, SRRM5, ZNF576, CADM4, ZNF404, KRT83, USP49, ZFP82, SHKBP1, MRPL42, SOCS2-AS1, SOCS2, ZNF568, MOCS1, LOC400684, ABCC10,
ZNF507, DPY19L3, SLC38A4, NTN5, DBP, CA11, VEZT, SPHK2, RPL18, TEAD3, LMTK3, PPP5C, HSD17B14, CABP5, PLA2G4C, BCAT2, TWF1, SYNGR4, KDELR1, LHFPL5, SRPK1, MIR5690, ARMC12, SCUBE3, LOC100507377,
TNS2, EHD2, MARK4, C6orf132, CKM, BICRA, DCN, LINC00615, ALG10B, TRERF1, KCNK17, LINC03103, CYP2B7P, AXL, B3GNT8, CYP2A13, MIR31HG, ERICH4, DMAC2, CYP2S1, LYPD4, DMRTC2, ARHGEF1, RPS19, CD79A,
RABAC1, ATP1A3, CEACAM8, ACTMAP, CRX, OGFOD3, LGR5, ETHE1, LYPD3, ZNF575, PHLDB3, KCNN4, IRGC, SMG9, PLAUR, ANO4, ZNF283, LYPD5, IRGQ, PINLYP, VDR, CEACAM20, LTBP4, KIFC1, NUDT4,
ZBTB9, LOC100505835, CLPS, CLPSL1, NUMBL, COQ8B, LEMD2, MLN, LINC01016, MIR1275, SPACA4, SACK1E, SMIM29, CEACAM21, HMGA1, SPDEF, CEACAM4, CEACAM7, PACSIN1, RPS10, NUDT3, RPS10-NUDT3, TULP1, PLEKHA4, HIF3A,
PPP1R15A, KCNA7, NTF4, LIN7B, CGB8, CGB5, CGB7, CGB1, CGB2, SNAR-G1, SNAR-G2, CGB3, LHB, SNRNP70, RUVBL2, C19orf73, MAPK13, TULP2, PPARD, KDM4C, IRAK4, PUS7L, TCP11, SNRPC, UQCRFS1,
ELSPBP1, ANKRD27, ALKAL1, PLEKHF1, POP4, PEPD, C19orf12, LINC00906, REDIC1, ABCD2, NPBWR1, YAF2, ZCRB1, LRRK2, SNHG6, SNORD87, SOX17, NEDD1, GLIPR1L1, CAPS2, C8orf44, VCPIP1, SRGAP1, VXN, MYBL1,
TSHZ3, IFNA4, CARD8, KIF6, SULT2A1, FRS2, HNRNPUL1, CCDC97, DAXX, ZBTB22, TAPBP, PFDN6, RGL2, CEACAM1, CEACAM3, GRIK5, ZNF574, CEACAM6, WDR46, B3GALT4, RPS18, ITPKC, PSG9, BTG1, DHX34,
CCND3, PHF1, CUTA, MIR5004, UBE2N, UQCC2, BAK1, LINC00336, GGNBP1, TCEA1, LINC00967, CRH, TRIM55, CALM3, BRPF3, NEIL3, CEACAM5, RRS1-DT, ADCY10P1, FTL, SLC26A8, MAPK14, GYS1, SPTBN4, SULT2B1,
DHDH, ILRUN, TAF11, BLTP3A, LINC01289, DBX2, KIF21A, COPS5, TCF24, MRPL15, LYPLA1, CSPP1, OPA3, KRR1, GLIPR1, GLIPR1L2, PTTG3P, KCNC2, FOXK2, KCNK5, SAYSD1, SNAR-C3, SNAR-C4, RRS1, ADHFE1,
PCMTD1, MOS, RPS20, SNORD54, SBF1P1, ZNF536, BSPH1, CYP2G1P, FN3K, FN3KRP, COL11A2, RXRB, HLA-DPA1, MIR219A1, HSD17B8, HCG25, VPS52, SLC39A7, RING1, GSK3A, CXCL17, ERF, ZNF526, SLC5A8, RP1,
ETV7, PRG1, TEX101, SYNGAP1, ITPR3, PPP1R42, TSPAN19, SLC6A15, ALX1, LINC01299, NCK2, HRC, LYRM9, NUCB1, GRWD1, SLC38A1, RAB40B, PYY2, HACD4, PPY2P, RACGAP1P1, ATP6V1H, SLC13A2, MIR124-2, MIR124-2HG,
SPAG5-AS1, SPAG5, RSKR, PIGS, UNC119, ALDOC, FOXN1, URI1, VSTM2B, BNIP5, GXYLT1, BBS10, MIR4699, MIR618, MYF5, MYF6, MIR617, PCAT19, SEC14L1, CDKN1A, RAB44, LINC00469, SRSF3, LOC100131047, NARF,
PXT1, SGK3, HEXD, CYBC1, C8orf44-SGK3, MCMDC2, STK38, CHCHD7, SDR16C5, GLO1, PLAG1, LINC00968, TMEM68, CYP7A1, TGS1, IFNA21, PPIL1, ARMC1, LINC00251, MAMDC2, MIR4323, LOC100505622, HLA-DMB, LOC401463, BHLHE22,
HLA-DOA, BRD2, DEDD2, MAG, MKRN9P, RASSF9, NTS, ZNF750, LOC643339, XRCC1, EEA1, HLA-DQA2, DNAJC5B, GRM4, BAX, LOC286177, LINC00588, PPFIA3, RB1CC1, ANKS1A, GRIN2D, NLK, HLA-DRA, IFNB1, KRT18P55,
SLC46A1, TNFAIP1, TMEM97, IFT20, SARM1, SNORD4B, NEK8, TLCD1, SNORD42A, SEBOX, MIR4723, VTN, VMA12, TRAF4, PLEKHA8P1, PPHLN1, PRICKLE1, OSBPL8, CCDC167, RNF8, PIM1, UBXN2B, NR1H4, CMTR1, KRT75,
MDGA1, IFNW1, MIR3925, WDR45B, FGD6, BPNT2, TMPRSS11E, CEP89, PENK, GGH, TTPA, YTHDF3, SDCBP, CPNE8, TMCC3, DAAM2, MTFR1, LGSN, C6orf89, RGS20, CYP2F1, PDE7A, HLA-DMA, CYP2B6, CNFN,
LIPE, TMEM145, CYP7B1, NKAIN3, GPR179, MRPL45, CD177, LINC01619, POLDIP2, MIR1252, LRRIQ1, POU2F2, ZC3H11D, CEP290, TMTC3, RLIG1, MGAT5B, LOC728084, BTNL2, MIR4732, ERAL1, MIR451B, MIR451A, MIR144, SNORD4A,
SNORD42B, RPL23A, PROCA1, SUPT6H, RAB34, SDF2, BLTP2, KANK1, CSRP2, ZDHHC17, PHLDA1, NAP1L1, TBC1D22B, TMEM217, LIN7A, CCDC59, NSMAF, ZFAND3, TAFA2, TBCD, POC1B-GALNT4, GALNT4, PRR5-ARHGAP8, CNTN1, OPRK1,
MIR4734, MIR4726, PCGF2, MLLT6, PSMB3, CISD3, PSMB8, TAP2, PSMB8-AS1, CIC, PAFAH1B3, PRR19, EPOP, SOCS7, CCDC57, LOC100507651, DUSP6, KITLG, ADAMTS20, KLC3, HCG23, DHRS13, FLOT2, PHF12, NELL2,
ACSS3, E2F7, TOX, PI16, GLP1R, ATP2B1, ARFGEF1, SDK2, PTP4A1, HLA-DPB1, MEGF8, PPP1R12A, OTOGL, KRT85, SLC8A1-AS1, PNPLA1, MIR4470, ASPH, PTPRQ, ATP2B1-AS1, NKAIN2, CRYBA1, MYO18A, PIPOX, FAM222B,
MTCH1, DNAH8, KAAG1, MRS2, POC1B, MIR4462, WDR88, NRSN1, METTL25, ALDH5A1, GARIN6, CA8, HLA-DRB5, SEZ6, ABT1, ZNF322, RAB2A, CORO6, TP53I13, GIT1, ABHD15, GUSBP2, FGD2, LIG1, TOP1P2,
PIWIL3, ACOT13, TDP2, C6orf62, LGALS9, MIR4522, WSB1, LYN, ST18, HLA-DPB2, SRCIN1, ANO6, LOC100130298, PAX1, NUFIP2, LOC285819, BTN1A1, HMGN4, HCG11, BTN2A3P, BTN2A2, BTN3A2, H3C8, H2BC10, H4C7,
H4C6, H3C7, H2BC9, PHF3, H2AC4, ANKRD13B, LHFPL7, HDGFL1, H2AC2P, SLC17A4, SLC17A1, GMNN, BTN3A3, NKX2-4, XRN2, KIAA0319, CRYBB3, PSMB9, ARHGAP23, IFNA16, PRSS16, H4C9, H2BC11, H2BC12, H2AC12,
H2AC11, MIR3143, RNU6-67P, TMEM117, MIR548A2, H4C8, BTN3A1, H1-2, H4C2, H3C2, H1-1, H4C1, H3C1, SLC17A2, RIPOR2, TRIM38, SNAR-A2, SNAR-A12, SNAR-C5, SNAR-C1, SNAR-C2, SNAR-A1, SNAR-A13, CRADD, NAV3,
PKD1P1, MIR4523, SEPTIN9, H2BC1, H2AC1, KCTD20, SLC17A3, LOC100128531, CMAHP, APOBEC3C, SCGN, BLMH, NSRP1, SLC6A4, MIR423, MIR3184, TBC1D3P5, PLXNC1, MIR3192, POLR3F, RBBP9, SEC23B, SMIM26, HLA-DOB, LOC100270746,
SGSM1, TBC1D29P, FCGBP, GOSR1, CCL16, CCL23, CCL15, CCL18, CCL3, LINC01432, H1-3, TMEM98, LOC284344, FUT2BP, RABGAP1L, KIZ, SEC14L2, CCDC157, KIAA1656, RNF215, MTFP1, NLE1, RAD51D, FNDC8, SLFN12L,
SLFN14, PEX12, SNORD7, CPNE5, TMIGD1, SLC35G3, UNC45B, TAP1, DZANK1, LINC00851, KAT14, ZNF133, PET117, SCP2D1, LOC100270804, LINC00652, XKR4, CPD, LYZL6, CCL5, HEATR9, CCL14, CCL15-CCL14, QTGAL, SH3GL1P2,
H1-6, H4C3, HFE, PDZRN4, OSM, LOC285847, CASTOR1, SF3A1, LIF, TBC1D10A, FKBP5, HERC4, SIRT1, DNAJC12, H3C6, CCL11, CCL8, SUPV3L1, SRGN, VPS26A, CCL2, APOBEC3D, PRL, PBLD, HNRNPH3,
ATOH7, MORC2-AS1, NBAT1, MORC2, ZNF830, LIG3, CCT6B, RFFL, RAD51L3-RFFL, NAA20, TMEM132E-DT, SLC35E4, SEC14L4, SDC4P, SEC14L3, SEC14L6, TCN2, PES1, MIR3200, OTOR, SNRPB2, C22orf46P, SNU13, UQCR10, ASCC2,
GPLD1, RFPL1S, RFPL1, MIR3653, SNORD125, AP1B1, MGME1, OVOL2, SCP2D1-AS1, CRYBB2, MTMR3, CRLF3, RDM1, TEF, EFCAB5, ZC3H7B, H2BC4, H2AC6, TACR2, NEUROG3, FAM241B, NIPSNAP1, PAWR, CCL7, AA06,
KIAA1671, SPACA3, SOX4, DDX21, KIFBP, SNORD98, CCAR1, HK1, AP2B1, CHADL, TOB2, PHF5A, FAM110B, DNA2, SLC25A16, INSM1, TPMT, NHLRC1, CRNKL1, ID4, SLFN5, SLC25A51P1, RIN2, TMEM132E, HORMAD2,
GAS2L2, MMP28, PGBDF, RASL10B, TAF15, TPH2, SLC25A17, DUSP18, GAL3ST1, TUG1, OSBP2, IFNA17, ZMAT5, SELENOM, INPP5J, H2BC8, H2AC8, NEFH, CABP7, SRRD, HPS4, TFIP11, ASPHD2, RHBDD3, C17orf75,
MIR632, MIR4766, LOC100130264, SNORD17, SNX5, CSDC2, PMM1, POLR3H, XRCC6, DESI1, ACO2, DNAJB7, ST13, XPNPEP3, ATF4, RPS19BP1, SNORD43, SNORD83A, SNORD83B, SNORD139, SLFN11, CHD7, LRRC37BP1, PSMD11, CDK5R1,
TAOK1, SEL1L2, NDUFAF5, ESF1, RANGAP1, TYSND1, MACROH2A2, SAR1A, AIFM2, ERVFRD-1, SMIM13, CHGB, FAM8A1, RNF144B, TET1, LOC643406, FUT2, THOC5, KDM1B, NUP153, KIF13A, BFSP1, MN1, DDX50, PROKR2,
PCNA, PCNA-AS1, TMEM230, DSTN, SMTN, PLA2G3, H4C5, H4C4, H3C4, H2BC6, H2BC7, H2AC7, CRYBA4, CRYBB1, RHOT1, ARGFXP2, BTN2A1, MIR548J, DEK, ZNF207, MYPN, GAS2L1, RASL10A, EMID1, BTBD3,
LINC00240, EWSR1, RBM24, RBX1, APOBEC3G, APOBEC3F, LOC400927, TMEM26, MYO1D, NOMO3, SLIT2-IT1, DYDC2, DYDC1, LOC100130357, NPFFR1, TRMT6, SYT1, CD24, ELOVL2, GPCPD1, MIR3928, MIR548A1, SNAP25, ANKEF1, ISM1-AS1,
RNF185, RUFY2, CBX7, NOL7, RANBP9, SIRT5, TBC1D7, TMTC2, RALGAPA2, SSH2, RTKN2, LAMP5, ANXA2P3, EGR2, ADO, TMEM14B, MAK, ZNF33B, BMS1, BANF2, RNF182, PCSK2, H1-4, MIR30C2, OGFRL1,
CCDC134
